Organism: Homo sapiens
Source: miEAA, GO Annotations indirect mature

microRNAs (128):
- hsa-miR-4728-5p
- hsa-miR-483-5p
- hsa-miR-4684-5p
- hsa-miR-1253
- hsa-miR-3605-5p
- hsa-miR-130a-3p
- hsa-miR-6770-5p
- hsa-miR-30a-5p
- hsa-miR-891a-3p
- hsa-miR-215-5p
- hsa-miR-548f-5p
- hsa-miR-532-3p
- hsa-miR-5693
- hsa-miR-10b-5p
- hsa-miR-622
- hsa-miR-92a-3p
- hsa-miR-6785-5p
- hsa-miR-583
- hsa-miR-4676-5p
- hsa-miR-519c-3p
- hsa-miR-454-3p
- hsa-miR-588
- hsa-miR-922
- hsa-miR-130b-3p
- hsa-miR-218-5p
- hsa-miR-6733-5p
- hsa-miR-198
- hsa-miR-6825-5p
- hsa-miR-150-5p
- hsa-miR-106b-5p
- hsa-miR-655-3p
- hsa-miR-301b-3p
- hsa-miR-21-5p
- hsa-miR-1324
- hsa-miR-6883-5p
- hsa-miR-6792-3p
- hsa-miR-6858-3p
- hsa-miR-193a-5p
- hsa-miR-4295
- hsa-miR-4772-3p
- hsa-miR-548s
- hsa-miR-3187-3p
- hsa-miR-6739-5p
- hsa-miR-4284
- hsa-miR-30d-3p
- hsa-miR-4746-5p
- hsa-miR-3613-3p
- hsa-miR-181a-2-3p
- hsa-miR-744-3p
- hsa-miR-30e-3p
- hsa-miR-193b-3p
- hsa-miR-519d-3p
- hsa-miR-548g-5p
- hsa-miR-6865-3p
- hsa-miR-526b-3p
- hsa-miR-4755-3p
- hsa-miR-3620-3p
- hsa-miR-2116-3p
- hsa-miR-4786-5p
- hsa-miR-6741-3p
- hsa-miR-519a-3p
- hsa-miR-4301
- hsa-miR-186-5p
- hsa-miR-301a-3p
- hsa-miR-4455
- hsa-miR-93-5p
- hsa-miR-19a-3p
- hsa-miR-185-5p
- hsa-miR-193b-5p
- hsa-miR-4423-5p
- hsa-miR-4695-5p
- hsa-miR-6832-5p
- hsa-miR-221-3p
- hsa-miR-196a-3p
- hsa-miR-1304-3p
- hsa-miR-6802-3p
- hsa-miR-4662a-5p
- hsa-miR-6867-3p
- hsa-miR-5197-3p
- hsa-miR-19b-3p
- hsa-miR-6890-3p
- hsa-miR-4713-5p
- hsa-miR-30a-3p
- hsa-miR-1307-3p
- hsa-miR-374c-5p
- hsa-miR-20a-5p
- hsa-miR-548n
- hsa-miR-548aj-5p
- hsa-miR-1255a
- hsa-miR-4435
- hsa-miR-1468-3p
- hsa-miR-1255b-5p
- hsa-miR-6807-5p
- hsa-miR-519b-3p
- hsa-miR-6867-5p
- hsa-miR-574-5p
- hsa-miR-10a-5p
- hsa-miR-1178-5p
- hsa-miR-3153
- hsa-miR-329-5p
- hsa-miR-155-5p
- hsa-miR-1303
- hsa-miR-575
- hsa-miR-4430
- hsa-miR-1182
- hsa-miR-3652
- hsa-miR-6797-5p
- hsa-miR-1245b-3p
- hsa-miR-3156-3p
- hsa-miR-629-3p
- hsa-miR-6501-5p
- hsa-miR-1251-3p
- hsa-miR-20b-5p
- hsa-miR-192-5p
- hsa-miR-1249-5p
- hsa-miR-431-5p
- hsa-miR-17-5p
- hsa-miR-548x-5p
- hsa-miR-6509-3p
- hsa-miR-5584-5p
- hsa-miR-3666
- hsa-miR-106a-5p
- hsa-miR-26b-5p
- hsa-miR-149-3p
- hsa-miR-4691-5p
- hsa-miR-3128
- hsa-miR-3135b
- hsa-miR-548aw

microRNA set: positive regulation of myeloid dendritic cell cytokine production (GO:0002735)
